1,3-beta-D-glucan synthase activity
Aspergillus nidulans FGSC A4, Gene Ontology annotations

Catalysis of the reaction: UDP-glucose + [(1->3)-beta-D-glucosyl](n) = UDP + [(1->3)-beta-D-glucosyl](n+1).

Identifier: GO:0003843
Synonyms: beta-1,3-glucan synthase activity; callose synthase activity
Parent terms: is a UDP-glucosyltransferase activity
Aspect: molecular function
Evidence codes: IBA biological aspect of ancestor; IDA direct assay; IEA electronic annotation; ISA sequence alignment

Genes annotated directly (1):
- ANIA_03729 (1,3-beta-D-glucan synthase): enables, IDA PMID:8755864; IBA; IEA; ISA PMID:8755864
